Synaptic term: modification of synaptic structure
Species: Homo sapiens
Database: SynGO
GO term: GO:0099563

Annotated genes (1):
- DLGAP3 (DLG associated protein 3): PMID 17713528 (intacttissue, em, field, wb, generic, knockout)
